Structure: dorsal lateral subperineurial glial cell
Species: Drosophila melanogaster
Database: Alliance of Genome Resources curated wild-type expression
Description: Surface-associated, subperineurial glial cell located on the lateral surface of the embryonic/larval ventral nerve cord, and is located dorsal to the ventral lateral subperineurial glial cell. It lies at about 30% along the ventro-dorsal axis, and occasionally there are two of these cells per neuromere. It develops from the NB5-6 neuroblast (Beckervordersandforth et al., 2008).
Identifier: FBbt:00001287
Synonyms: DL-SPG
Parent terms: is a embryonic/larval CNS subperineurial glial cell; is a ectodermal derivative; part of larval ventral nerve cord

Genes expressed here (12):
- CG3168 (uncharacterized protein): (embryonic stage 15, RNA in situ) PMID:18296030; (embryonic stage 16, RNA in situ) PMID:18296030; 1 more
- CG5080 (uncharacterized protein): (embryonic stage 16, RNA in situ) PMID:18296030; (embryonic stage 14, RNA in situ) PMID:18296030; 5 more
- fabp (fatty acid binding protein): (embryonic stage 12, RNA in situ) PMID:18296030; (embryonic stage 13, RNA in situ) PMID:18296030; 5 more
- ftz (fushi tarazu): (dorsal closure stage, in situ reporter) PMID:18296030; (extended germ band stage, in situ reporter) PMID:18296030; 11 more
- fz3 (frizzled 3): (embryonic stage 14, in situ reporter) PMID:18296030; (embryonic stage 15, in situ reporter) PMID:18296030; 2 more
- H15 (H15): (embryonic stage 14, in situ reporter) PMID:18296030; (embryonic stage 15, in situ reporter) PMID:18296030; 5 more
- moody (moody): (embryonic stage 15, RNA in situ) PMID:18296030; (embryonic stage 14, RNA in situ) PMID:18296030; 2 more
- Ntan1 (N-terminal amidohydrolase 1): (embryonic stage 14, in situ reporter) PMID:18296030; (embryonic stage 15, in situ reporter) PMID:18296030; 1 more
- pain (painless): (embryonic stage 15, RNA in situ) PMID:18296030; (embryonic stage 16, RNA in situ) PMID:18296030; 1 more
- svp (seven up): (embryonic stage 15, in situ reporter) PMID:18296030; (embryonic stage 13, in situ reporter) PMID:18296030; 2 more
- wg (wingless): (embryonic stage 16, in situ reporter) PMID:18296030; (embryonic stage 14, in situ reporter) PMID:18296030; 2 more
- zfh1 (Zn finger homeodomain 1): (embryonic stage 16, immunohistochemistry) PMID:18296030; (embryonic stage 14, immunohistochemistry) PMID:18296030; 2 more
